Organism: Homo sapiens
Source: DisGeNET, all sources
Class: Disease or Syndrome

Score 0.3 or more (2):
- MET (MET proto-oncogene, receptor tyrosine kinase)
- TBC1D32 (TBC1 domain family member 32)

Score below 0.1, mostly text-mined (23):
OFD1, C2CD3, CPLANE1, AMPH, BGLAP, DRD3, GHR, GNAS, HTR2C, NF1, S100A1, S100B, STAT3, KIAA0753, TCTN3, B3GAT1, INTU, TMEM216, CPAP, TMEM107, SCLT1, CEP120, DLEU7

Disease: Osteofibrous Dysplasia
UMLS: C1709353
